infertility
Danio rerio, Alliance of Genome Resources disease annotations

A reduced or absent capacity to reproduce.

Identifier: DOID:5223
Synonyms: male and female infertility; reproductive sterility; sterility; sub-fertility; subfertility
Parent terms: is a female reproductive system disease; is a male reproductive system disease
Child terms with annotated genes: male infertility (160)
Evidence codes: IC inferred by curator; IEA electronic annotation

Associated genes (30):
- trip13 (thyroid hormone receptor interactor 13): implicated via orthology, IEA based on PCH2 (Sce)
- pabpc1l (poly(A) binding protein, cytoplasmic 1-like): implicated via orthology, IEA based on PABPC1L (Hsa)
- cdkn1bb (cyclin dependent kinase inhibitor 1Bb): implicated via orthology, IEA based on Cdkn1b (Rno)
- si:dkey-121n8.7 (si:dkey-121n8.7): implicated via orthology, IEA based on NLRP7 (Hsa)
- esr1 (estrogen receptor 1): implicated via orthology, IEA based on Esr1 (Rno)
- mos (MOS proto-oncogene, serine/threonine kinase): implicated via orthology, IEA based on MOS (Hsa)
- si:ch211-181d7.2 (si:ch211-181d7.2): implicated via orthology, IEA based on NLRP7 (Hsa)
- csf1rb (colony stimulating factor 1 receptor, b): implicated via orthology, IEA based on Csf1r (Rno)
- gstm.1 (glutathione S-transferase mu, tandem duplicate 1): implicated via orthology, IEA based on GSTM1 (Hsa)
- si:ch211-196h16.5 (si:ch211-196h16.5): implicated via orthology, IEA based on NLRP7 (Hsa)
- mettl3 (methyltransferase like 3): implicated, IC (ihb307) PMID:29196300; IC (ihb306) PMID:29196300
- lft1 (lefty1): marker via orthology, IEA based on LEFTY2 (Hsa)
- si:ch211-181d7.1 (si:ch211-181d7.1): implicated via orthology, IEA based on NLRP7 (Hsa)
- gstm.2 (glutathione S-transferase mu tandem duplicate 2): implicated via orthology, IEA based on GSTM1 (Hsa)
- cdc23 (CDC23 (cell division cycle 23, yeast, homolog)): implicated via orthology, IEA based on Cdc23 (Mmu)
- esr2b (estrogen receptor 2b): implicated via orthology, IEA based on Esr2 (Rno)
- nlrc8 (NLR family CARD domain containing 8): implicated via orthology, IEA based on NLRP7 (Hsa)
- brca2 (BRCA2 DNA repair associated): implicated via orthology, IEA based on Brca2 (Rno)
- nlrc9 (NLR family CARD domain containing 9): implicated via orthology, IEA based on NLRP7 (Hsa)
- hsp90ab1 (heat shock protein 90 alpha family class B member 1): implicated via orthology, IEA based on HSP90AB1 (Hsa)
- tuba1b (tubulin, alpha 1b): implicated via orthology, IEA based on TUBA1C (Hsa)
- hspa5 (heat shock protein family A (Hsp70) member 5): implicated via orthology, IEA based on HSPA5 (Hsa)
- lft2 (lefty2): marker via orthology, IEA based on LEFTY2 (Hsa)
- nlrc11 (NLR family, CARD domain containing 11): implicated via orthology, IEA based on NLRP7 (Hsa)
- tuba1c (tubulin, alpha 1c): implicated via orthology, IEA based on TUBA1C (Hsa)
- csf1ra (colony stimulating factor 1 receptor, a): implicated via orthology, IEA based on Csf1r (Rno)
- gcm2 (GCM transcription factor 2): implicated via orthology, IEA based on gcm (Dme)
- proca (protein C (inactivator of coagulation factors Va and VIIIa), a): implicated via orthology, IEA based on PROC (Hsa)
- tuba8l2 (tubulin, alpha 8 like 2): implicated via orthology, IEA based on TUBA4A (Hsa)
- esr2a (estrogen receptor 2a): implicated via orthology, IEA based on Esr2 (Rno)

Further genes annotated to more specific terms (160):
brdt, rnf212, stk33, meiob, cfap65, bscl2, cfap91, cfap70, si:ch211-199g17.9, drc5, nr5a1a, spink2.5, fbxo43, ppp4cb, hnrnpl, ccdc62, rbbp4, tex14, ddx3xb, fkbp6, dmrt2b, rpl10, mov10l1, xrcc2, ndst1a,
cdc42bpab, ube2g1a, ppp2r3c, spag17, tdrd9, ptprfb, klhl10b.1, ube2g1b, ak7b, dpy19l1l, kita, sycp2l, spink2.3, cdc34b, yipf5, cldn2, esrrga, agfg1a, spata20, esrra, septin4a, msh5, cfap52, ttc29, armc2,
smad1, ccdc146, gcna, ube2r2, ndst2b, csnk2a2b, catip, cfap58, agfg1b, m1ap, hnrnpl2, taf7, spink2.7, fancm, slc6a14, ak7a, sycp2, cfap57, wdr19, poc1b, cfap45, atg4db, cfap61, dynlt2b, ppp4ca,
plaub, cfap206, plaua, mns1, arl2bp, dmrt2a, sycp3, tex11, ccdc34, esrrd, dnali1, ttc21a, bscl2l, dnaaf5, ccdc157, ift74, mlx, zgc:162239, cep112, scaper, txnb, aurkb, srsf6a, ptprsb, ptprdb,
fas, cdc34a, cfap221, gopc, dmc1, zgc:123321, taf4b, septin12, nupr1b, adgrg2a, tekt3, cftr, spef2, tdrkh, dnah10, tsga10, dnah12, ercc1, ddx3xa, dnah2, cfap251, sart3, terb1, dnah1, hsp90b1,
cntrob, fshb, cfap43, ptprsa, rnf114, septin4b, srsf6b, klhl10a, ndst1b, cdc42bpb, nanos1, esrrb, msh4, spink2.4, gpx3, ak9, spink2.1, atg4da, lrrc23, terb2, ptprfa, rbbp7, usp9, spink2.2, mthfr,
nr5a1b, drc1, txna, stag3, ndst2a, cdc42bpaa, dzip1, cnot7, csnk2a2a, zswim7
